# histone H3K9 acetyltransferase activity

Organism: Xenopus laevis
Source: Gene Ontology annotations
Aspect: molecular function
Evidence codes: IEA electronic annotation

Catalysis of the reaction: acetyl-CoA + histone H3 L-lysine (position 9) = CoA + histone H3 N6-acetyl-L-lysine (position 9).

Genes annotated directly (2):
- kat2a.S (K(lysine) acetyltransferase 2A S homeolog): enables, IEA
- kat2b.S (K(lysine) acetyltransferase 2B S homeolog): enables, IEA

Identifier: GO:0043992
Synonyms: histone acetylase activity (H3-K9 specific); histone acetyltransferase activity (H3-K9 specific); histone H3-K9 acetyltransferase activity; histone lysine N-acetyltransferase activity (H3-K9 specific)
Parent terms: is a histone H3 acetyltransferase activity
